heparin proteoglycan metabolic process
Gallus gallus, Gene Ontology annotations

The chemical reactions and pathways involving heparin proteoglycans, which consist of a core protein linked to a heparin glycosaminoglycan. The heparin chain is composed of the repeating disaccharide unit beta-(1,4)-N-acetyl-D-glucosamine-alpha-(1,4)-hexuronic acid, the former being either sulfated or deacetylated on its amino group as well as sulfated on one of its hydroxyl groups, and the latter being e a mixture of sulfated and nonsulfated D-glucuronic and L-iduronic acids. Heparin is similar to heparan sulfate but it contains more N-sulfate and O-sulfate groups. Heparin proteoglycans are stored selectively in the secretory granules of mammalian mast cells.

Identifier: GO:0030202
Synonyms: heparin metabolism
Parent terms: is a proteoglycan metabolic process
Child terms with annotated genes: heparin proteoglycan biosynthetic process (1)
Aspect: biological process
Evidence codes: IBA biological aspect of ancestor; IEA electronic annotation

Genes annotated directly (2):
- NAGLU (N-acetylglucosaminidase, alpha): involved in, IBA
- HPSE (heparanase): involved in, IEA

Further genes annotated to more specific terms (1):
GLCE
